Organism: Macaca mulatta
Source: Gene Ontology annotations
Aspect: molecular function
Evidence codes: IEA electronic annotation

Genes annotated directly: enables, IEA (4):
- POLR1A
- POLR2A
- POLR3B
- POLRMT

Further genes annotated to more specific terms (20):
POLR1B, POLR1C, POLR1D, POLR1H, POLR2B, POLR2C, POLR2E, POLR2F, POLR2H, POLR2I, POLR2J, POLR2K, POLR2L, POLR3A, POLR3H, POLR3K, PRIM1, PRIM2, PRIMPOL, TERT

GO term: 5'-3' RNA polymerase activity
Catalysis of the reaction: nucleoside triphosphate + RNA(n) = diphosphate + RNA(n+1); the synthesis of RNA from ribonucleotide triphosphates in the presence of a nucleic acid template, via extension of the 3'-end.
Identifier: GO:0034062
Parent terms: is a RNA polymerase activity
Child terms with annotated genes: DNA-directed RNA polymerase activity (23); RNA-directed RNA polymerase activity (3)
